Set: glycolytic
Species: Homo sapiens
Database: Harmonizome dataset GeneRIF Biological Term Annotations
Set type: biological term
Association: gene-biological term associations from literature-supported statements describing functions of genes
Measurement: association by literature curation

Genes (74):
ABCB1, ACMSD, ADPGK, AKT1, ALDOA, AQP1, ATP5F1B, ATP6V0A4, BRAF, BRCA1, C4BPA, CAMKK2, CBFA2T3, CCN2, CD28, CD44, CS, DEPTOR, DGAT2, EGFR, ESRRA, FASN, FH, G3BP1, GAPDH,
GLO1, GPD2, HERC1, HIF1A, HK2, IGF1, KDM1A, KLF4, LRRK2, MAPT, MAX, MDM2, MIR199A1, MTOR, MYC, NOX1, OGG1, P2RX7, PABPC1, PFKFB3, PFKFB4, PFKM, PFKP, PGAM1, PGD,
PGK1, PGR, PHGDH, PIK3CA, PKM, PNPLA3, PPARG, PPARGC1A, SCO2, SHC1, SLC16A1, SLC16A4, SLC25A31, SLC2A1, SLC2A3, SMARCD3, SOD1, SUMO1, TKTL1, TP53, TPI1, TXNIP, UCP3, ZBTB7A
